Organism: Macaca mulatta
Source: Gene Ontology annotations
Aspect: biological process
Evidence codes: IEA electronic annotation

Genes annotated directly (3):
- BATF (basic leucine zipper ATF-like transcription factor): involved in, IEA
- BMP4 (bone morphogenetic protein 4): involved in, IEA
- SHH (sonic hedgehog signaling molecule): involved in, IEA

Further genes annotated to more specific terms (2):
SOX4, SPI1

GO term: lymphoid progenitor cell differentiation
The process in which a precursor cell type acquires the specialized features of a lymphoid progenitor cell. Lymphoid progenitor cells include progenitor cells for any of the lymphoid lineages.
Identifier: GO:0002320
Parent terms: is a hematopoietic progenitor cell differentiation
Child terms with annotated genes: pro-B cell differentiation (1); pro-T cell differentiation (1)
